# detection of chemical stimulus involved in sensory perception of smell

Organism: Gallus gallus
Source: Gene Ontology annotations
Aspect: biological process
Evidence codes: IBA biological aspect of ancestor; IEA electronic annotation

The series of events involved in the perception of smell in which an olfactory chemical stimulus is received and converted into a molecular signal.

Genes annotated directly (1):
- GUCY2D (guanylate cyclase 2D, retinal): involved in, IBA; IEA

Genes annotated directly: involved in, IBA (8):
GPR148, LOC101750836, LOC107049037, LOC121112397, LOC417291, LOC427948, LOC768958, OR10A7

Genes annotated directly: involved in, IEA (224):
A0A1L1RLD5, A0A8V0WZT1, A0A8V0X0G8, A0A8V0X0K4, A0A8V0X0L0, A0A8V0X0S9, A0A8V0X203, A0A8V0X226, A0A8V0X261, A0A8V0X282, A0A8V0X2A0, A0A8V0X2C2, A0A8V0X2F5, A0A8V0X2H5, A0A8V0X2M6, A0A8V0X2Q0, A0A8V0X2T0, A0A8V0X303, A0A8V0X312, A0A8V0X3A8, A0A8V0X3C6, A0A8V0X3E5, A0A8V0X3H0, A0A8V0X3I9, A0A8V0X3J1,
A0A8V0X3J4, A0A8V0X3U3, A0A8V0X403, A0A8V0X4V3, A0A8V0X4W0, A0A8V0X4Y6, A0A8V0X4Z3, A0A8V0X4Z5, A0A8V0X516, A0A8V0X554, A0A8V0X582, A0A8V0X595, A0A8V0X5E3, A0A8V0X5J0, A0A8V0X5P0, A0A8V0X5R0, A0A8V0X5S2, A0A8V0X5S6, A0A8V0X5V2, A0A8V0X5W8, A0A8V0X659, A0A8V0X661, A0A8V0X6A6, A0A8V0X6M6, A0A8V0X6V2,
A0A8V0X6V7, A0A8V0X6W6, A0A8V0X726, A0A8V0X770, A0A8V0X7A2, A0A8V0X7R5, A0A8V0X7W4, A0A8V0X809, A0A8V0X847, A0A8V0X869, A0A8V0X875, A0A8V0X887, A0A8V0X8D1, A0A8V0X8F7, A0A8V0X8I1, A0A8V0X8J4, A0A8V0X8L7, A0A8V0X8S2, A0A8V0X949, A0A8V0X961, A0A8V0X979, A0A8V0X9B9, A0A8V0X9I8, A0A8V0X9M2, A0A8V0X9R0,
A0A8V0X9S8, A0A8V0X9Y0, A0A8V0XAA0, A0A8V0XAA7, A0A8V0XAB7, A0A8V0XAB8, A0A8V0XAD4, A0A8V0XAE9, A0A8V0XAF5, A0A8V0XAH7, A0A8V0XAK9, A0A8V0XAP7, A0A8V0XAQ8, A0A8V0XAS7, A0A8V0XAT6, A0A8V0XAZ1, A0A8V0XB02, A0A8V0XB13, A0A8V0XB25, A0A8V0XB75, A0A8V0XB84, A0A8V0XBD8, A0A8V0XBE3, A0A8V0XBG0, A0A8V0XBJ7,
A0A8V0XBN1, A0A8V0XBN6, A0A8V0XBP1, A0A8V0XBQ6, A0A8V0XBT8, A0A8V0XC55, A0A8V0XC75, A0A8V0XC86, A0A8V0XC99, A0A8V0XCA4, A0A8V0XCE0, A0A8V0XCG6, A0A8V0XCH8, A0A8V0XCI2, A0A8V0XCM9, A0A8V0XCQ7, A0A8V0XCS6, A0A8V0XCU4, A0A8V0XCX6, A0A8V0XCZ3, A0A8V0XD31, A0A8V0XDG1, A0A8V0XDH8, A0A8V0XDJ3, A0A8V0XDM0,
A0A8V0XDP5, A0A8V0XDY8, A0A8V0XEE3, A0A8V0XEE9, A0A8V0XEG9, A0A8V0XEL1, A0A8V0XEU6, A0A8V0XF47, A0A8V0XFA8, A0A8V0XFX9, A0A8V0XG61, A0A8V0XIY4, A0A8V0XJH9, A0A8V0ZIJ3, A0A8V1AG29, COR1, COR2, COR8, COR9, LOC100857541, LOC100858353, LOC100858457, LOC101748538, LOC101751605, LOC107049066,
LOC107049210, LOC107053361, LOC107056251, LOC107056257, LOC112530804, LOC112530829, LOC112530840, LOC112530854, LOC112530880, LOC112530888, LOC112533538, LOC112533554, LOC121106487, LOC121106936, LOC121107666, LOC121107780, LOC121107931, LOC121107933, LOC121107948, LOC121107965, LOC121107978, LOC121107979, LOC121107983, LOC121107989, LOC121107996,
LOC121107999, LOC121108000, LOC121108003, LOC121108014, LOC121108017, LOC121108021, LOC121108026, LOC121108041, LOC121108045, LOC121108048, LOC121108709, LOC121112323, LOC121112367, LOC121112377, LOC121112379, LOC121112380, LOC121112382, LOC121112390, LOC121112396, LOC121112398, LOC121112401, LOC121112410, LOC121112730, LOC121112761, LOC121112765,
LOC121112771, LOC124416961, LOC419080, LOC428119, LOC428816, LOC429721, LOC429798, LOC769317, OLFR3A, OLFR6, OR1052, OR14J1L67, OR4S2, OR51M1, OR52B2, OR52B2L, OR52L1, OR52R1, OR5AP2, OR5AS1, OR5I1, OR8U1, OR9Q1, SLC24A4

Identifier: GO:0050911
Synonyms: perception of smell, detection of chemical stimulus; perception of smell, sensory detection of chemical stimulus; perception of smell, sensory transduction of chemical stimulus; sensory detection of chemical stimulus during perception of smell; sensory detection of scent; sensory detection of smell
Parent terms: is a detection of chemical stimulus involved in sensory perception; part of sensory perception of smell
